Transcription factor: Tshz1 (teashirt zinc finger family member 1)
Species: Mus musculus
Database: DoRothEA, low-confidence levels D and E
Confidence scale: A (highest, curated) to E (lowest, predicted from motifs or co-expression)

Confidence E, positive mode of regulation (298):
Rnf38, Nucks1, Mkx, Wdr48, Abca8b, Cped1, Foxo4, Fbxl7, Rnf130, Zfp36l1, Fbxl14, Fyco1, Crkl, Borcs8, Lepr, Poglut3, Ubqln2, Magee1, Lix1l, Glg1, Fam117a, Pcyox1, Sertad2, Arpin, Mllt10,
Rbfox2, Ar, Ttc28, Zfta, Tmem185a, Bace1, Vma22, Clip3, Helz, Wwp1, Lnp1, Sap30l, Tfdp2, Sh3bgrl, Irs1, Dis3l, Pde5a, Ptch1, Ust, Naa30, App, Pcdhga12, Tmem140, Tcaf1, Phf13,
Atp10d, Akip1, Acvr2b, Plscr4, Jade2, Tbc1d9, Rai2, Man1c1, Ext2, Dhfr, Tmem245, Smad1, Cdon, Fam20b, Satb1, Map3k3, Septin6, Sgce, Fam117b, Rsu1, Nmnat3, Dipk2a, Dpyd, Ctso, Fgl2,
Arb2a, Brd3, Wls, Lrrc3, Rerg, Fam13c, Jcad, Lzts2, Lnpep, Pcdhb15, Matn2, Dcbld2, C1qtnf7, Atp1b2, Zfp521, Xpo7, Sox5, Erc1, Prickle1, Tmcc1, Stxbp1, Bhlhb9, Psip1, Wdr82, Sufu,
Ahnak, Cilk1, Mideas, Tmem47, Cadm1, Bcl9, Pard6g, Eif2ak2, Bbx, Eif4e3, Prnp, Cds2, Ttc7b, Gid4, Pbx3, Zc4h2, Arid1b, Anks1, Ptk2, Ttc23, Cpne3, Fkbp9, Stx7, Arid4a, Nck2,
Cep68, Zfp74, Pcdhgc3, Pcdhb18, Tnrc18, Itih5, Nr3c2, Pcdhga9, Nr2f2, Dixdc1, Mapre2, Cyp2u1, Zcchc14, Nfia, Atp2c1, Gnb1, Gli3, Nr3c1, Adar, Lca5, Clstn1, Timp2, Rbm43, Zfp407, Herc2,
Boc, Kmt2c, Neo1, Fgd5, Evc, Plekha5, Scrn1, Efcab14, Ldoc1, Pcdhgb7, Arl6ip5, Gxylt2, Nrp2, Nfix, Ndn, Ptpn9, Cntn1, Crebbp, Mbd5, Tspan9, Arl2bp, Tmem208, Prkd3, Arhgap20, Antxr2,
Cbr3, Bicral, Clasp1, Scarb2, Phf21a, Prkca, Togaram1, Prrg1, Zfyve1, Ptpra, Rmnd5a, Glt8d2, Pip4k2b, Klhl13, Smarca2, Crim1, Tcf12, Cep112, Fam120c, Ky, Nbr1, Zmynd11, Ptpn13, Kank2, Mocs2,
Lrp11, Bmpr1a, Fto, Itm2b, Cpq, Ppt1, Mat2b, Tcf4, Ano6, Pard3b, Zfp423, Mcc, Uxs1, Cybrd1, Pgrmc1, Ssc5d, B4gat1, Laptm4a, Kif13a, Tgoln1, Cdkn1b, Thra, Zfyve9, Fam171b, Prr12,
Anxa4, Fbxo8, Zbtb4, Clasp2, Bcl2, Exd2, Marf1, Trim23, Zyg11b, Crtap, Heph, Gprasp2, Adgra2, Zmiz1, Eid1, Il17rd, Pcdhga4, Ext1, Tbc1d5, Osbpl1a, Arhgef12, Gucy1a1, Smad2, Vgll4, Meis2,
Ralbp1, Tmem35a, Tmem25, Sp3, Septin7, Sptbn1, Rhot1, Rprd2, Ssbp3, Armcx1, Dync2h1, Fam8a1, Mims2, Taok3, Twsg1, Ptgr3, Sall2, Mxi1, Stag2, Fam220a, Pura, Prune1, Ndrg3, Hps3, Adcy9,
Phf2, Gabpa, Kidins220, Kif3c, Ophn1, Gpatch8, Tgfbrap1, Nfatc3, Irf2, Evc2, Reck, Fzd1, Spats2l, Pcdhgb6, Socs5, Add1, Jazf1, Sspn, Gng12, C2cd5, Trim32, Dstyk, Adgrl2
